Organism: Homo sapiens
Source: DisGeNET, all sources
Class: Disease or Syndrome

Score 0.1 to 0.3 (59):
- MAP2K2 (mitogen-activated protein kinase kinase 2)
- AKT1 (AKT serine/threonine kinase 1)
- ATM (ATM serine/threonine kinase)
- BRCA1 (BRCA1 DNA repair associated)
- BRAF (B-Raf proto-oncogene, serine/threonine kinase)
- BRCA2 (BRCA2 DNA repair associated)
- BUB1 (BUB1 mitotic checkpoint serine/threonine kinase)
- BUB1B (BUB1 mitotic checkpoint serine/threonine kinase B)
- ERCC4 (ERCC excision repair 4, endonuclease catalytic subunit)
- FANCA (FA complementation group A)
- FANCC (FA complementation group C)
- FANCD2 (FA complementation group D2)
- FANCE (FA complementation group E)
- FANCB (FA complementation group B)
- FANCF (FA complementation group F)
- FANCG (FA complementation group G)
- GNAS (GNAS complex locus)
- IL7 (interleukin 7)
- KRAS (KRas proto-oncogene, GTPase)
- NF1 (neurofibromin 1)
- NF2 (NF2, moesin-ezrin-radixin like (MERLIN) tumor suppressor)
- PCNT (pericentrin)
- PIK3CA (phosphatidylinositol-4,5-bisphosphate 3-kinase catalytic subunit alpha)
- MAP2K1 (mitogen-activated protein kinase kinase 1)
- PTEN (phosphatase and tensin homolog)
- RAD51 (RAD51 recombinase)
- RAD51C (RAD51 paralog C)
- REV3L (REV3 like, DNA directed polymerase zeta catalytic subunit)
- SDHB (succinate dehydrogenase complex iron sulfur subunit B)
- SDHC (succinate dehydrogenase complex subunit C)
- SDHD (succinate dehydrogenase complex subunit D)
- TSC1 (TSC complex subunit 1)
- TSC2 (TSC complex subunit 2)
- XRCC2 (X-ray repair cross complementing 2)
- KDM5C (lysine demethylase 5C)
- TP63 (tumor protein p63)
- BUB3 (BUB3 mitotic checkpoint protein)
- TRIP13 (thyroid hormone receptor interactor 13)
- CEP57 (centrosomal protein 57)
- ABCB6 (ATP binding cassette subfamily B member 6 (LAN blood group))
- MAD2L2 (mitotic arrest deficient 2 like 2)
- SEC23B (SEC23 homolog B, COPII component)
- CIB1 (calcium and integrin binding 1)
- MAN1B1 (mannosidase alpha class 1B member 1)
- TMC6 (transmembrane channel like 6)
- PLXND1 (plexin D1)
- UBE2T (ubiquitin conjugating enzyme E2 T)
- SMARCAL1 (SNF2 related chromatin remodeling annealing helicase 1)
- FANCL (FA complementation group L)
- RFWD3 (ring finger and WD repeat domain 3)
- FANCI (FA complementation group I)
- FANCM (FA complementation group M)
- PALB2 (partner and localizer of BRCA2)
- BRIP1 (BRCA1 interacting DNA helicase 1)
- SLX4 (SLX4 structure-specific endonuclease subunit)
- TWIST2 (twist family bHLH transcription factor 2)
- TMC8 (transmembrane channel like 8)
- ARL6IP6 (ARF like GTPase 6 interacting protein 6)
- KLLN (killin, p53 regulated DNA replication inhibitor)

Score below 0.1, mostly text-mined (2):
- MRC1 (mannose receptor C-type 1)
- MSH2 (mutS homolog 2)

Disease: Cafe au lait spots, multiple
UMLS: C1861975
